Organism: Homo sapiens
Source: Probes & Drugs

Targets (22):
- MCM5 (minichromosome maintenance complex component 5): inhibitor; biochemical pActivity 5.75
- GRK2 (G protein-coupled receptor kinase 2): inhibitor; biochemical pActivity 6.88
- PLK1 (polo like kinase 1): cellular pActivity 7.07
- STK26 (serine/threonine kinase 26): inhibitor; biochemical pActivity 5.68
- VDAC3 (voltage dependent anion channel 3): inhibitor; biochemical pActivity 5.72
- ILK (integrin linked kinase): inhibitor; biochemical pActivity 6.87
- CAMK4 (calcium/calmodulin dependent protein kinase IV): inhibitor; biochemical pActivity 5.68
- PYGL (glycogen phosphorylase L): inhibitor; biochemical pActivity 5.7
- MYLK3 (myosin light chain kinase 3): inhibitor; biochemical pActivity 5.78
- AKT1 (AKT serine/threonine kinase 1): inhibitor; biochemical pActivity 5.89
- AKT2 (AKT serine/threonine kinase 2): inhibitor; biochemical pActivity 5.93
- NNT (nicotinamide nucleotide transhydrogenase): inhibitor; biochemical pActivity 6.03
- STK11 (serine/threonine kinase 11): inhibitor; biochemical pActivity 5.84
- CSNK1A1 (casein kinase 1 alpha 1): inhibitor; biochemical pActivity 5.71
- MAP2K4 (mitogen-activated protein kinase kinase 4): inhibitor; biochemical pActivity 7.05
- RIOK2 (RIO kinase 2): inhibitor; biochemical pActivity 5.95
- NQO1 (NAD(P)H quinone dehydrogenase 1): inhibitor; biochemical pActivity 5.98
- PRKCI (protein kinase C iota): inhibitor; biochemical pActivity 5.7
- MAP2K2 (mitogen-activated protein kinase kinase 2): inhibitor; biochemical pActivity 5.92
- MAP2K1 (mitogen-activated protein kinase kinase 1): inhibitor; biochemical pActivity 6.89
- EPHA7 (EPH receptor A7): inhibitor; biochemical pActivity 5.74
- TP53RK (TP53 regulating kinase): inhibitor; biochemical pActivity 5.83

Compound: GSK1030059A
